Relations of Homo sapiens KIFC2 in curated interaction databases, through Pathway Commons

KIFC2 interacts with ABL1 (IntAct) [PMID 17474147]; CUL4B (BioGRID) [PMID 30945288]; GET4 (IntAct/HPRD) [PMID 16169070]; MAPK8IP2 (IntAct/BioGRID) [PMID 21900206]; NCK1 (IntAct) [PMID 17474147]; RNLS (IntAct) [PMID 30456273]; TAB1 (IntAct/BioGRID) [PMID 21900206]; TEAD3 (IntAct/BioGRID) [PMID 21988832]; TOP3B (BioGRID) [PMID 35748872].